Disease: SATB2-associated syndrome due to a pathogenic variant
Species: Homo sapiens
Database: Orphanet rare diseases and associated genes
Identifier: ORPHA:576283
Parent terms: is a SATB2-associated syndrome

Associated genes (1):
- SATB2 (SATB homeobox 2): disease-causing germline mutation(s), PMID:29023086 PMID:31021519
